Organism: Arabidopsis thaliana
Source: AGRIS AtRegNet

Confirmed direct targets, PMID 25533953 (1):
- IRX6 (COBRA-like extracellular glycosyl-phosphatidyl inositol-anchored protein family)

Transcription factor: ERF5 (AT5G47230)
